branched-chain alpha-ketoacid dehydrogenase complex
Bos taurus, Gene Ontology annotations

A multi-enzyme complex that catalyzes the oxidative decarboxylation of branched-chain alpha-ketoacids derived from L-leucine, L-isoleucine, and L-valine to branched-chain acyl-CoAs. The complex comprises multiple copies of three enzymes referred to as E1, E2 and E3: branched-chain alpha-ketoacid dehydrogenase (E1, a heterotetramer of two alpha and two beta subunits), dihydrolipoyl transacylase (E2), and dihydrolipoamide dehydrogenase (E3). Additional proteins may also be present.

Identifier: GO:0160157
Synonyms: BCKD complex; BKDH complex
Parent terms: is a alpha-ketoacid dehydrogenase complex; is a transferase complex
Aspect: cellular component
Evidence codes: IBA biological aspect of ancestor; IDA direct assay; IEA electronic annotation; ISS sequence or structural similarity

Genes annotated directly (4):
- BCKDHB (branched chain keto acid dehydrogenase E1 subunit beta): part of, ISS; IBA
- DBT (dihydrolipoamide branched chain transacylase E2): part of, IDA PMID:283398; IBA
- BCKDHA (branched chain keto acid dehydrogenase E1 subunit alpha): part of, IDA PMID:283398; IDA PMID:447664; IBA
- DLD (dihydrolipoamide dehydrogenase): part of, IEA
